microRNA set: protein metabolic process (GO:0019538)
Species: Rattus norvegicus
Database: miEAA, GO Annotations indirect mature

microRNAs (1):
- rno-miR-30a-5p
